# alpha helical protein insertion into mitochondrial outer membrane

Organism: Rattus norvegicus
Source: Gene Ontology annotations
Aspect: biological process
Evidence codes: IEA electronic annotation; ISO sequence orthology

The import of alpha helical and tail-anchored proteins from the cytosol and their insertion into the mitochondrial outer membrane.

Genes annotated directly (3):
- Mtch1 (mitochondrial carrier 1): involved in, ISO
- Mtch2 (mitochondrial carrier 2): involved in, IEA; ISO
- Tomm70 (translocase of outer mitochondrial membrane 70): involved in, IEA; ISO

Identifier: GO:7770059
Parent terms: is a intracellular protein transport; is a protein insertion into mitochondrial outer membrane; is a protein localization to mitochondrion; is a protein localization to membrane; is a mitochondrial protein import pathway
